GLS (Homo sapiens): relations recorded in curated interaction databases

GLS interacts with AARS2 (BioGRID) [PMID 34079125]; ABCE1 (BioGRID) [PMID 35831314]; ACAA2 (BioGRID) [PMID 33961781]; ACAD9 (IntAct/BioGRID) [PMID 28514442, 32877691]; ACSM5 (BioGRID) [PMID 33961781]; AGRN (BioGRID) [PMID 29872149]; AIFM1 (IntAct/BioGRID) [PMID 29568061, 34079125]; AK4 (BioGRID) [PMID 33961781]; ALDH1B1 (BioGRID) [PMID 31536960]; ALDH9A1 (BioGRID) [PMID 35831314]; AMACR (BioGRID) [PMID 33961781]; ANAPC10 (BioGRID) [PMID 31023143]; ARF6 (IntAct) [PMID 17353931]; ARHGAP17 (BioGRID) [PMID 35831314]; ATCAY (BioGRID) [PMID 18628984]; ATF2 (IntAct/BioGRID) [PMID 22304920]; ATF6B (BioGRID) [PMID 26186194]; ATP5F1C (BioGRID) [PMID 31536960]; ATXN10 (BioGRID) [PMID 16498633]; AUH (BioGRID) [PMID 32877691]; AURKAIP1 (IntAct/BioGRID) [PMID 29568061]; BAG3 (BioGRID) [PMID 30910998]; BIRC3 (BioGRID) [PMID 30948266]; C1QBP (BioGRID) [PMID 32877691]; C8orf82 (BioGRID) [PMID 32877691].
GLS interacts with C9orf78 (BioGRID) [PMID 35241646]; CAPN1 (BioGRID) [PMID 22863883]; CARMIL1 (BioGRID) [PMID 35831314]; CCDC90B (BioGRID) [PMID 32877691]; CCL22 (IntAct/BioGRID) [PMID 28514442, 33961781]; CDC42 (BioGRID) [PMID 31478661, 31871319]; CDK5RAP2 (IntAct) [PMID 35709258]; CDR2L (BioGRID) [PMID 33961781]; CFAP45 (IntAct/BioGRID) [PMID 28514442, 33961781]; CFTR (IntAct) [PMID 26618866, 36012204]; CHCHD1 (BioGRID) [PMID 32877691]; CISD3 (BioGRID) [PMID 27499296]; CLPP (BioGRID) [PMID 31056398, 32628020]; COL20A1 (BioGRID) [PMID 33961781]; COQ4 (BioGRID) [PMID 33961781]; COQ9 (BioGRID) [PMID 27499296]; COX14 (IntAct/BioGRID) [PMID 29568061]; COX15 (BioGRID) [PMID 32877691]; COX4I1 (IntAct/BioGRID) [PMID 29568061, 34079125]; COX7A1 (BioGRID) [PMID 33961781]; COX8A (BioGRID) [PMID 34079125]; CRYZ (BioGRID) [PMID 32877691]; CS (BioGRID) [PMID 32877691, 34079125]; CUL5 (IntAct/BioGRID) [PMID 21145461]; DDX28 (BioGRID) [PMID 32877691].
GLS interacts with DHX30 (BioGRID) [PMID 32877691]; DNAJA3 (BioGRID) [PMID 33957083]; DNAJC15 (BioGRID) [PMID 33957083]; DNAJC5 (BioGRID) [PMID 31536960]; EIF5A (BioGRID) [PMID 22863883]; ELOB (BioGRID) [PMID 31253590]; ETFA (BioGRID) [PMID 26186194]; ETFBKMT (BioGRID) [PMID 26186194]; EXD2 (BioGRID) [PMID 32877691]; EZH2 (BioGRID) [PMID 36517590]; FAHD1 (BioGRID) [PMID 33961781]; FASTKD2 (BioGRID) [PMID 32877691]; FASTKD3 (IntAct) [PMID 20869947]; FASTKD5 (BioGRID) [PMID 32877691]; FGB (IntAct/BioGRID) [PMID 28514442]; FHIP2B (IntAct) [PMID 34882091]; FZR1 (BioGRID) [PMID 27902968]; GATD3 (BioGRID) [PMID 26186194, 32877691]; GDA (BioGRID) [PMID 22863883]; GFM1 (BioGRID) [PMID 32877691]; GFM2 (BioGRID) [PMID 32877691]; GLS2 (BioGRID) [PMID 33961781]; GNS (BioGRID) [PMID 22863883]; GRSF1 (BioGRID) [PMID 29395067, 32877691]; HAPSTR1 (BioGRID) [PMID 33660365].
GLS interacts with HDAC9 (BioGRID) [PMID 35864951]; HINT2 (BioGRID) [PMID 32877691]; HMGCL (BioGRID) [PMID 26186194, 28514442, 33961781]; HSCB (IntAct/BioGRID) [PMID 28380382, 33957083]; HSPA9 (BioGRID) [PMID 33957083]; HSPD1 (IntAct/BioGRID) [PMID 29568061]; HTRA2 (IntAct/BioGRID) [PMID 31617661]; IMMP1L (IntAct/BioGRID) [PMID 31617661]; IMMP2L (IntAct/BioGRID) [PMID 31617661]; KLHL13 (IntAct/BioGRID) [PMID 30021884]; LAMP3 (IntAct/BioGRID) [PMID 28514442]; LONP1 (BioGRID) [PMID 32877691]; LRPPRC (BioGRID) [PMID 32877691]; LRRN4CL (BioGRID) [PMID 33961781]; MAGEA6 (IntAct) [PMID 17353931]; MALSU1 (BioGRID) [PMID 33961781]; MAPT (IntAct) [PMID 32812023]; MCM2 (BioGRID) [PMID 25963833]; MCU (BioGRID) [PMID 32877691]; MCUB (BioGRID) [PMID 32877691]; MCUR1 (BioGRID) [PMID 32877691]; MDH2 (BioGRID) [PMID 32877691]; METTL15 (BioGRID) [PMID 32877691]; METTL17 (BioGRID) [PMID 32877691]; MGST3 (IntAct) [PMID 29568061].
GLS interacts with MRM1 (IntAct/BioGRID) [PMID 26186194, 28514442, 29568061]; MRM2 (BioGRID) [PMID 33961781]; MRPL11 (BioGRID) [PMID 32877691]; MRPL4 (BioGRID) [PMID 26186194]; MRPL42 (BioGRID) [PMID 33961781]; MRPL43 (IntAct/BioGRID) [PMID 26186194, 28514442, 33961781]; MRPL58 (BioGRID) [PMID 32877691]; MRPS12 (BioGRID) [PMID 32877691]; MRPS24 (BioGRID) [PMID 33961781]; MRPS26 (BioGRID) [PMID 32877691]; MRRF (BioGRID) [PMID 32877691]; MTERF3 (BioGRID) [PMID 32877691]; MTFMT (BioGRID) [PMID 32877691]; MTG1 (BioGRID) [PMID 32877691]; MTG2 (BioGRID) [PMID 32877691]; MTIF2 (BioGRID) [PMID 32877691]; MTIF3 (BioGRID) [PMID 32877691]; MTNAP1 (BioGRID) [PMID 32877691]; MTRES1 (BioGRID) [PMID 32877691]; MTRF1 (BioGRID) [PMID 32877691]; MTRF1L (BioGRID) [PMID 32877691]; MTRFR (BioGRID) [PMID 32877691]; MTUS1 (IntAct/BioGRID) [PMID 30021884]; MVD (BioGRID) [PMID 22863883]; MYC (BioGRID) [PMID 29467282, 36424410].
GLS interacts with MYL12A (BioGRID) [PMID 22863883]; NAB2 (BioGRID) [PMID 33961781]; NAGA (BioGRID) [PMID 35831314]; NBR1 (BioGRID) [PMID 33545068]; NDUFS7 (IntAct/BioGRID) [PMID 28514442, 33961781]; NGRN (BioGRID) [PMID 32877691]; NIPSNAP3A (BioGRID) [PMID 33961781]; NIPSNAP3B (BioGRID) [PMID 33961781]; NR3C1 (BioGRID) [PMID 31182584, 35124280]; NUFIP1 (IntAct/BioGRID) [PMID 26186194, 28514442]; OGT (BioGRID) [PMID 32994395]; OTC (IntAct/BioGRID) [PMID 28514442, 32877691]; OXLD1 (BioGRID) [PMID 26186194]; PAPSS1 (BioGRID) [PMID 35831314]; PARD6A (HPRD) [PMID 12629547]; PARL (IntAct/BioGRID) [PMID 31617661]; PDHA1 (BioGRID) [PMID 34079125]; PDK1 (IntAct/BioGRID) [PMID 29568061]; PEPD (BioGRID) [PMID 22863883]; PI15 (BioGRID) [PMID 33961781]; PLEKHA4 (BioGRID) [PMID 31091453]; PLK1 (BioGRID) [PMID 25659891]; PLS3 (BioGRID) [PMID 35831314]; PMPCA (BioGRID) [PMID 32877691]; PMPCB (BioGRID) [PMID 32877691].
GLS interacts with PPA2 (BioGRID) [PMID 26186194]; PRKN (BioGRID) [PMID 35256949, 35509820]; PRNP (BioGRID) [PMID 36543142]; PRPF8 (IntAct/BioGRID) [PMID 30021884]; PSME2 (BioGRID) [PMID 35831314]; PTPMT1 (BioGRID) [PMID 27499296]; PTPRF (BioGRID) [PMID 35831314]; QRSL1 (BioGRID) [PMID 33961781]; RANBP9 (IntAct) [PMID 18555800]; RARS2 (BioGRID) [PMID 26186194]; RHOA (BioGRID) [PMID 31871319]; RHOG (BioGRID) [PMID 31871319]; RHOJ (BioGRID) [PMID 31871319]; RHOU (BioGRID) [PMID 31871319]; RMND1 (BioGRID) [PMID 32877691]; RPL35A (BioGRID) [PMID 33961781]; RPS27A (DIP) [PMID 20921411]; RPUSD3 (BioGRID) [PMID 32877691]; RPUSD4 (BioGRID) [PMID 32877691]; RSPH1 (IntAct) [PMID 35914814]; SAP18 (IntAct) [PMID 17353931]; SCO1 (IntAct/BioGRID) [PMID 29568061]; SFXN1 (IntAct/BioGRID) [PMID 29568061]; SHC2 (BioGRID) [PMID 33961781]; SIRT5 (BioGRID) [PMID 25700560, 30910998].
GLS interacts with SLIRP (BioGRID) [PMID 32877691]; SNRNP27 (IntAct/BioGRID) [PMID 28514442, 33961781]; SNTA1 (BioGRID/HPRD) [PMID 11163757]; SPATA20 (BioGRID) [PMID 27499296]; SSBP1 (BioGRID) [PMID 32877691]; SSR2 (BioGRID) [PMID 33961781]; STAU1 (BioGRID) [PMID 30948266]; SUGT1 (BioGRID) [PMID 35831314]; SURF1 (BioGRID) [PMID 32877691]; TACO1 (BioGRID) [PMID 32877691]; TAF1 (BIND) [PMID 12808131]; TAFAZZIN (BioGRID) [PMID 33961781]; TAGLN (IntAct) [PMID 32774160]; TAX1BP3 (HPRD) [PMID 11163757]; TBRG4 (BioGRID) [PMID 32877691]; TEFM (BioGRID) [PMID 32877691]; TFAM (BioGRID) [PMID 32877691]; TGM1 (BioGRID) [PMID 33961781]; TMEM167B (BioGRID) [PMID 33961781]; TMEM70 (BioGRID) [PMID 32877691]; TMEM9 (BioGRID) [PMID 33961781]; TNF (IntAct/BioGRID) [PMID 26186194, 28514442, 33961781]; TPD52L2 (BioGRID) [PMID 35831314]; TRAP1 (BioGRID) [PMID 34079125]; TRIM21 (BioGRID) [PMID 35864951].
GLS interacts with TRIM29 (BioGRID) [PMID 35831314]; TRIM67 (BioGRID) [PMID 36215168]; TRMT61B (IntAct/BioGRID) [PMID 28514442, 29568061, 33961781]; TRUB2 (BioGRID) [PMID 32877691]; TSFM (BioGRID) [PMID 32877691]; TSPAN10 (BioGRID) [PMID 33961781]; TUBA1A (IntAct/BioGRID) [PMID 29568061]; TUFM (BioGRID) [PMID 32877691]; UBA52 (DIP) [PMID 20921411]; UBB (DIP) [PMID 20921411]; UBC (IntAct/DIP) [PMID 20921411]; UNK (BioGRID) [PMID 25737280]; UQCRC1 (BioGRID) [PMID 31536960]; UQCRC2 (BioGRID) [PMID 31536960]; UQCRFS1 (BioGRID) [PMID 33961781]; VPS35 (BioGRID) [PMID 31536960]; VWA8 (BioGRID) [PMID 32877691]; WARS1 (BioGRID) [PMID 35831314]; YARS2 (BioGRID) [PMID 33961781]; YBEY (IntAct/BioGRID) [PMID 28514442, 33961781]; ZRANB1 (BioGRID) [PMID 35944360].